Organism: Homo sapiens
Source: Enrichr library DisGeNET
Set type: genes associated with a disease
Resource: https://www.disgenet.org

Genes (26):
ICAM1, SPP1, PKD1, ABCC1, MMP12, GGCX, ABCA12, MMP2, ELANE, LOC105369239, ABCG2, MYH11, VWF, VEGFA, NT5E, MMP9, ENPP1, S100A12, EDN1, XYLT2, ABCB6, ELN, AHSG, XYLT1, ABCC6,
LOX

Set: Nevus elasticus
